Compound: 1-(4-HYDROXYPHENYL)MALEIMIDE
Species: Homo sapiens
Database: DGIdb

Targets (6):
- EHMT2 (euchromatic histone lysine methyltransferase 2): DTC
- GMNN (geminin DNA replication inhibitor): DTC
- HSP90AA1 (heat shock protein 90 alpha family class A member 1): DTC
- KDM4A (lysine demethylase 4A): DTC
- PLK1 (polo like kinase 1): DTC
- VDR (vitamin D receptor): DTC
